Organism: Xenopus tropicalis
Source: Alliance of Genome Resources disease annotations
Evidence codes: IEA electronic annotation

Associated genes (2):
- dynlt2b (dynein light chain Tctex-type 2B): implicated via orthology, IEA based on Dynlt2b (Mmu)
- ccdc34 (coiled-coil domain containing 34): implicated via orthology, IEA based on Ccdc34 (Mmu)

Further genes annotated to more specific terms (102):
msh5, ccdc163, LOC100487784, LOC100497408, catip, dzip1, meiob, sycp2, ift74, terb1, klhl10, acr.2, xrcc2, pmfbp1, cfap43, hsp90b1, XB5892359, brdt, spef2, LOC100495973, spag17, XB5723326, ak9, kash5, cfap206,
zpbp2, cfap251, spink2, cfap65, ccdc62, sycp3, cfap54, LOC116411577, cfap47, fbxo43, zmynd15, cfap61, cfap58, LOC116411715, msh4, tdrd9, nr5a1, armc2, terb2, LOC100490933, fancm, LOC108647852, zswim7, cfap44, ccdc146,
gcna, dnali1, six6os1, rbbp7, tekt3, cfap70, shoc1, cfap57, cfap91, dnah10, rpl10, dpy19l1, septin12, acr.4, dnhd1, dnah2, atg4d, tex15, pdha1, ak7, rnf212, mov10l1, m1ap, septin4, aurkb,
syce1, drc1, LOC101733280, lrrc23, LOC100487305, ppp2r3c, srsf6, fkbp6, qrich2, XB5868338, wdr19, ttc29, nanos1, ttc21a, spata22, stag3, cep112, tsga10, stk33, cfap69, tex14, taf4b, dnah1, usp9x, tex11,
dnah12, mei1

Disease: spermatogenic failure
A male infertility characterized by disruption of the process of sperm development from diploid cells into mature haploid spermatozoa.
Identifier: DOID:0111910
Synonyms: SPGF
Parent terms: is a male infertility
Child terms with annotated genes: X-linked spermatogenic failure 9 (1); spermatogenic failure 2 (1); spermatogenic failure 18 (1); spermatogenic failure 20 (1); spermatogenic failure 3 (1); spermatogenic failure 8 (1); spermatogenic failure 19 (1); spermatogenic failure 12 (1); spermatogenic failure 15 (1); spermatogenic failure 4 (1); spermatogenic failure 22 (1); spermatogenic failure 10 (1); spermatogenic failure 14 (1); spermatogenic failure 11 (1); spermatogenic failure 23 (1); spermatogenic failure 13 (1); spermatogenic failure 5 (1); X-linked spermatogenic failure 2 (1); Y-linked spermatogenic failure 2 (1); spermatogenic failure 1 (1); spermatogenic failure 70 (1); spermatogenic failure 71 (1); spermatogenic failure 72 (1); spermatogenic failure 73 (1); spermatogenic failure 74 (1); spermatogenic failure 75 (1); spermatogenic failure 76 (1); spermatogenic failure 77 (1); spermatogenic failure 80 (1); spermatogenic failure 81 (1); spermatogenic failure 83 (1); spermatogenic failure 84 (1); spermatogenic failure 87 (12); spermatogenic failure 88 (1); spermatogenic failure 89 (1); spermatogenic failure 92 (1); spermatogenic failure 93 (1); spermatogenic failure 94 (1); spermatogenic failure 95 (1); X-linked spermatogenic failure 4 (1); spermatogenic failure 96 (1); spermatogenic failure 98 (1); spermatogenic failure 99 (1); spermatogenic failure 100 (1); spermatogenic failure 101 (1); spermatogenic failure 102 (1); spermatogenic failure 103 (1); spermatogenic failure 41 (1); spermatogenic failure 30 (1); spermatogenic failure 35 (1); spermatogenic failure 33 (1); spermatogenic failure 28 (1); spermatogenic failure 43 (1); spermatogenic failure 40 (1); spermatogenic failure 38 (1); spermatogenic failure 25 (1); spermatogenic failure 36 (1); spermatogenic failure 42 (1); spermatogenic failure 37 (1); spermatogenic failure 27 (1)
